Organism: Homo sapiens
Source: Enrichr library GO Biological Process 2026
Set type: genes annotated to a Gene Ontology biological process
Resource: http://www.geneontology.org/

Genes (10):
ACTN3, AGT, CAMK2B, CAMK2G, FBXO32, HDAC4, LMCD1, MYOG, SCN5A, TRIM63

Gene set: Regulation of Muscle Adaptation (GO:0043502)
